Disease: immunodeficiency 12
Species: Xenopus laevis
Database: Alliance of Genome Resources disease annotations
Description: A combined immunodeficiency characterized by decreased titers of specific antibodies and impaired T cells proliferative responses to mitogens that has material basis in homozygous or compound heterozygous mutation in the MALT1 gene on chromosome 18q21.32.
Identifier: DOID:0111988
Synonyms: combined immunodeficiency due to MALT1 deficiency; IMD12
Parent terms: is a autosomal recessive disease; is a combined immunodeficiency
Evidence codes: IEA electronic annotation

Associated genes (2):
- malt1.L (MALT1 paracaspase L homeolog): implicated via orthology, IEA based on MALT1 (Hsa)
- malt1.S (MALT1 paracaspase S homeolog): implicated via orthology, IEA based on MALT1 (Hsa)
